Organism: Homo sapiens
Source: Human Phenotype Ontology gene annotations

Genes with this phenotype in their diseases (19):
- SUMO1 (small ubiquitin like modifier 1): Oligodontia (ORPHA:99798, occasional)
- EDARADD (EDAR associated via death domain): Oligodontia (ORPHA:99798, occasional)
- WNT10A (Wnt family member 10A): Oligodontia (ORPHA:99798, occasional)
- GREM2 (gremlin 2, DAN family BMP antagonist): Oligodontia (ORPHA:99798, occasional)
- PAX9 (paired box 9): Oligodontia (ORPHA:99798, occasional)
- EDA (ectodysplasin A): Oligodontia (ORPHA:99798, occasional)
- TCOF1 (treacle ribosome biogenesis factor 1): Treacher-Collins syndrome (ORPHA:861, very frequent)
- WNT10B (Wnt family member 10B): Oligodontia (ORPHA:99798, occasional)
- POLR1C (RNA polymerase I and III subunit C): Treacher-Collins syndrome (ORPHA:861, very frequent)
- POLR1B (RNA polymerase I subunit B): Treacher-Collins syndrome (ORPHA:861, very frequent)
- MSX1 (msh homeobox 1): Oligodontia (ORPHA:99798, occasional)
- LRP6 (LDL receptor related protein 6): Oligodontia (ORPHA:99798, occasional)
- UBB (ubiquitin B): Cleft velum (ORPHA:99772, occasional)
- IRF6 (interferon regulatory factor 6): Oligodontia (ORPHA:99798, occasional)
- POLR1D (RNA polymerase I and III subunit D): Treacher-Collins syndrome (ORPHA:861, very frequent)
- GRHL3 (grainyhead like transcription factor 3): Cleft velum (ORPHA:99772, occasional)
- TGFA (transforming growth factor alpha): Oligodontia (ORPHA:99798, occasional)
- RUNX2 (RUNX family transcription factor 2): Cleidocranial dysplasia (ORPHA:1452, frequent)
- FGFR1 (fibroblast growth factor receptor 1): Oligodontia (ORPHA:99798, occasional)

Phenotype: Short face
Facial height (length) is more than two standard deviations below the mean (objective); or an apparent decrease in the height (length) of the face (subjective).
Identifier: HP:0011219
Synonyms: Decreased height of face; Decreased length of face; Decreased vertical dimension of face; Short facies; Vertical deficiency of face; Vertical Facial Deficiency
Parent terms: is a Small face
